Organism: Homo sapiens
Source: Harmonizome
Protein domains predicted for gene products based on sequence similarity to known domain signatures

HNH endonuclease: ZRANB3
CCAAT/enhancer-binding: CEBPA, CEBPB, CEBPD, CEBPE
Twisted gastrulation (Tsg) protein: TWSG1
Angiopoietin-1: ANGPT1
Protein of unknown function DUF1704: MATCAP2, MATCAP1
Alpha-catenin: CTNNA1, CTNNA2, CTNNA3, CTNNAL1
Galanin receptor 1: GALR1
FAM212 domain: INKA1, INKA2
Centromere protein U: CENPU
Acrosomal protein SP-10: ACRV1
Prolactin-inducible protein: PIP
Pericentrin: PCNT
Phosphoserine aminotransferase: PSAT1
PV-1: PLVAP
DAP10 membrane: HCST
SBF1/SBF2 domain: SBF1, SBF2
VE-cadherin: CDH5
SRA-YDG: UHRF1, UHRF2
HAP1, N-terminal: HAP1, TRAK1, TRAK2
Symplekin/Pta1: SYMPK
Dystonin: DST
Protein of unknown function DUF4600: CCDC169
APCDD1 domain: APCDD1, APCDD1L
Protein of unknown function DUF2205, coiled-coil: SCOC
Hyaluronidase-3: HYAL3
Haemoglobin, pi: HBA1, HBQ1
UNC-50: UNC50
Protein of unknown function DUF4501: C1orf159
Spindlin-4: SPIN4
Protein S100-B: S100B

Collection: InterPro Predicted Protein Domain Annotations
